Organism: Homo sapiens
Source: Probes & Drugs

Targets (5):
- AURKA (aurora kinase A): biochemical pActivity 5.08
- TEK (TEK receptor tyrosine kinase): biochemical pActivity 5.08
- AURKB (aurora kinase B): biochemical pActivity 6.17
- MET (MET proto-oncogene, receptor tyrosine kinase): biochemical pActivity 4.7
- KDR (kinase insert domain receptor): biochemical pActivity 8.89

Compound: PD081476
